Organism: Homo sapiens
Source: Enrichr library COMPARTMENTS Curated 2025
Set type: proteins located in a subcellular compartment
Resource: https://compartments.jensenlab.org/Search

Genes (9):
- UQCRB (ubiquinol-cytochrome c reductase binding protein)
- BCS1L (BCS1 ubiquinol-cytochrome c reductase complex chaperone)
- UQCRFS1 (ubiquinol-cytochrome c reductase, Rieske iron-sulfur polypeptide 1)
- UQCRH (ubiquinol-cytochrome c reductase hinge protein)
- UQCRHL (ubiquinol-cytochrome c reductase hinge protein like)
- UQCRQ (ubiquinol-cytochrome c reductase complex III subunit VII)
- UQCRC2 (ubiquinol-cytochrome c reductase core protein 2)
- CCNI (cyclin I)
- UQCR10 (ubiquinol-cytochrome c reductase, complex III subunit X)

Gene set: RESPIRATORY CHAIN COMPLEX III
